Gene set: NCI-H716
Species: Homo sapiens
Database: Harmonizome dataset Klijn et al., Nat. Biotechnol., 2015 Cell Line Gene CNV Profiles
Set type: cell line
Association: gene-cell line associations by copy number variation of gene across cell lines
Measurement: copy number variation by microarray

High copy number (1644):
WASHC5, SQLE, NSMCE2, MIR4662A, MIR4662B, IL17D, EEF1AKMT1, XPO4, PAN3-AS1, PAN3, RNU6-82P, RNU6-64P, KATNAL1, COL14A1, NINL, FAM182B, NANP, ZNF337, MTG2, DIDO1, GID8, LOC100505771, GMEB2, TCFL5, YTHDF1,
MIR124-3, OGFR, MRGBP, DPH3P1, LINC00659, COL9A3, STMN3, NKAIN4, MIR4326, FLJ16779, ARFGAP1, HRH3, BIRC7, MIR3196, MIR1257, RTEL1, COL20A1, GINS1, RTEL1-TNFRSF6B, ABHD12, SLC17A9, BHLHE23, HELZ2, LOC63930, LINC00029,
LINC01056, FNDC11, SRMS, PPDPF, PTK6, HAR1A, HAR1B, KCNQ2, CHRNA4, MANCR, TPSB2, TPSG1, TPSAB1, CACNA1H, TPSD1, IFT88, PRSS27, SRRM2-AS1, LINC00705, LOC100134868, KCTD5, PCOTH, C1QTNF9B, ATE1, CREBBP,
AXIN1, ZNF572, MAPK8IP3, SRRM2, EEF1A2, SUGT1P1, ANKRD18B, LINC00964, JPT2, MIR3177, FLJ42627, LOC100128310, CTNNA2, ANKRD11, LUC7L, CRAMP1, IFT140, LMF1, FAM182A, LIME1, ARFRP1, TNFRSF6B, ZGPAT, SLC2A4RG, ZBTB46,
OSBPL2, SOX8, HBA1, HBQ1, TRAP1, FAM234A, SAMD10, TPD52L2, ABHD16B, C20orf181, PRPF6, MIR647, MIR1914, UCKL1, DNAJC5, ZNF512B, MIR941-3, MIR941-2, MIR941-1, MIR941-4, UCKL1-AS1, C20orf204, NCOR1P1, HBM, HBA2,
RHOT2, JMJD8, WDR24, FBXL16, STUB1, RHBDL1, CIAO3, CCDC78, GS52, METRN, HAGHL, ANTKMT, PRR25, SOX18, MSLNL, MSLN, MIR662, GNG13, RPUSD1, CHTF18, ZNF778, UNKL, GNPTG, UBE2I, LOC100134368,
TSR3, BAIAP3, SSTR5, C1QTNF8, ZNF75A, SSTR5-AS1, PLXDC2, TIGD7, LINC00921, SLX4, ZNF263, FLYWCH2, IFT38, NLRC3, C16orf90, LOC400553, BANP, RGS11, PDIA2, ARHGDIG, PRSS22, PRSS30P, ACSF3, PGAP6, MRPL28,
TPTE2, ELOB, LOC100130285, WDR90, LOC100287175, METTL26, MCRIP2, LOC100287036, MEFV, MTSS1, LINC00304, LOC400558, SLC22A31, CDH15, HBZ, ERVK13-1, OR1F1, WFIKKN1, MIR663AHG, MIR663A, ZNF469, OR1F2P, ZNF200, ZMYM2, DECR2,
NME4, RAB11FIP3, MIR5587, LINC00235, CAPN15, IL17C, EXOC6B, MVD, PRSS33, CYBA, DNASE1, PRSS21, PRSS41, ABCA3, TMEM204, ZG16B, PIEZO1, PABPN1L, FBXO41, SMYD5, PRADC1, UQCC4, DYSF, ZSCAN10, CCT7,
OR2C1, RAB40C, ZNF213, ZNF205-AS1, ZNF205, ZNF213-AS1, NOTO, ANXA2P2, FLJ44790, MPP7, SNAI3-AS1, CCDC154, CTU2, LOC100131174, MIR1-1HG, ZNF638-IT1, ZNF638, MIR1-1, MIR133A2, EME2, MRPS34, NME3, SPSB3, NUBP2, CRMA, RNPS1,
SNAI3, MIR4717, MIR3677, MIR940, TRIB1, SPR, ECI1, SNX29, TGFA, APLF, FBXO48, MMP25, MIR4722, GALNS, TRAPPC2L, LOC100507419, MIR3176, PRR35, PIGQ, NHLRC4, APRT, RNF166, CDH4, CDT1, ADCY9,
PCAT1, CASP16P, IGFALS, HAGH, MIR3180-5, MIR4516, MIR1225, TSC2, MLST8, PKD1, CASKIN1, RBFOX1, MIR5189, LAMA5, SNORD60, SNHG19, TRAF7, RAB26, PGP, LOC100289580, LOC339059, BRICD5, ALMS1, E4F1, FAHD1,
NTHL1, NHERF2, IL32, HS3ST6, CD19, MEIOB, SEZ6L2, NFATC2IP, MIR4517, ATP2A1, RABEP2, EGR4, BOLA3-DT, SPNS1, TELO2, LAT, PTX4, ADD2, LINC00254, ODAD2, LINC00861, RNF151, ZNF598, GFER, SNORA64,
SNHG9, MSRB1, TBL3, NPW, SNORA10, SYNGR3, RPL3L, SNORA78, NOXO1, RPS2, NDUFB10, DRC1, ZC3H18, MIR4758, RPS21, PROKR1, CABLES2, TET3, BOLA3, NPRL3, SNRNP25, C1D, RHBDF1, POLR3K, MPG,
UBN1, GATA5, MTHFD2, MOB1A, GLYR1, SMIM22, ROGDI, SEPTIN12, PPL, ZNF500, RRN3P2, DNAAF10, HK2, DNASE1L2, TPRKB, POLE4, NAT8, NAT8B, MIPEP, NMRAL1, DNAJA3, LRRTM1, CDIP1, HMOX2, ANKRD53,
TEX261, ALMS1P1, DNAH6, CORO7-PAM16, CORO7, GLIS2, PAM16, VASN, PAIP2B, DUSP11, MGRN1, ZNF597, LOC100507562, UBALD1, MTRNR2L4, ZNF174, ZSCAN32, NAA60, CYP26B1, PRPS1L1, NUDT16L1, ADRM1, LOC100507201, ARHGAP25, TFAP4,
DNAAF8, ANKS3, HS3ST4, STAMBP, EIF3CL, NPIPB6, CPPED1, C2orf78, SH2B1, ATXN2L, TUFM, MIR4721, SEC14L5, SRL, LOC100507501, LOC100289092, BCAR4, SPN, SLC7A5P1, TIMCC, CD8A, SNRPG, LOC90784, PCYOX1, MIR1285-2,
TIA1, ZFPM1, RMND5A, BMP10, RSL1D1, RBBP8NL, EIF2AK3, GSPT1, LOC100131510, MIR4779, SNORD94, IMMT, PTCD3, NOMO1, MRPL35, CD8B, POLR1A, DPYSL5, IL21R-AS1, OR7E91P, FUNDC2P2, SUCLG1, TVP23A, TNFRSF17, CLEC16A,
IL21R, LINC00273, XPO6, C16orf96, C2orf42, MPHOSPH10, MIR4718, FIGLA, NAGK, XYLT1, FGFR2, MRPL13, CLCN7, KCTD13, ASPHD1, LOC730183, FBRS, PRR14, MCEE, ABCC6P2, NPIPA2, NPIPA3, LOC100652777, PLA2G10, ANTXR1,
MIR5000, LOC645949, REG1A, REG1CP, REG3A, LOC100288162, RRN3, MIR3179-1, MIR3180-1, NPIPA1, MIR3670-1, MIR3670-2, CBLN1, C16orf78, MIR1972-2, MIR1972-1, SRCAP, CLEC4F, REG3G, FLJ32790, SPMIP9, FOXI3, OTOF, VAX2, GSG1L,
REG1B, LITAF, PNO1, PDXDC1, ATP6V1B1, MIR4264, PPP3R1, CD207, SNAR-H, TRABD2A, RNF103-CHMP3, CYLD, NUBP1, SALL1, BFAR, SNN, UQCRC2, CDR2, POLR3E, SOD1P2, ZCCHC14, USP31, TEKT5, MAP1LC3B, PRKCB,
CHMP3, RNF103, WDR43, KDM3A, CTF1, FBXL19-AS1, PHKG2, MIR762, CFAP119, FBXL19, BCL7C, REEP1, DDX11L10, MIR3179-3, MIR3180-3, NOMO2, ABCC6P1, NPIPB8, NPIPB9, TXNDC11, LOC100130502, EIF3C, AQP8, ZKSCAN2, EEF2K,
LOC100862671, SNORD92, SNORD53, SNORA30, HS3ST2, RNF40, ZNF629, EIF2B4, GTF3C2, ZNF513, SNX17, SELENOI, LOC647086, FTH1P3, ORAI3, ACTG2, DGUOK, SEMA4F, FANCA, HAPSTR1, LOC1720, PLEK, MIR4519, BMERB1, SCNN1B,
GRIN2A, MARF1, ANAPC1P1, DNAH3, SLC30A3, CAD, MEIS1-AS3, VWA3A, SBK1, ZC3H7A, NPIPB4, PARN, GDE1, PDILT, UMOD, GP2, LOC100505564, DEXI, MOSMO, PDZD9, DCUN1D3, NTAN1, CCP110, LOC400499, SMG1P1,
NPIPB5, EIF2AK2, NDUFB9, LYRM1, COG7, GGA2, DCTN5, UBFD1, PLK1, PALB2, EARS2, NDUFAB1, ERN2, OTOAP1, C16orf89, ACSM3, TMC5, AGBL5, SHISA9, SCNN1G, PPM1G, RRN3P3, NAGPA-AS1, NAGPA, TACR1,
PDIA6, CORO1A, DNMT3A, SPDYA, GTF3C2-AS1, LOC81691, ERI2, DOC2A, HIRIP3, TMEM214, TGOLN2, TMEM219, TAOK2, INO80E, MAPRE3, TLCD3B, FIMP1, ALDOA, SLX1A-SULT1A3, SLX1A, LOC613037, LOC613038, SULT1A3, BOLA2B, SMG1P5,
TRMT61B, PPP4C, TBX6, YPEL3, ACSM5, KHK, LINC02911, LINC00919, SIX3-AS1, ZNF785, ZNF689, ZNF764, KLF11, ZNF747, NFU1, GFPT1, EMILIN1, OST4, IL4R, SIX3, ZNF768, ITGAL, CGREF1, PRR30, MIR3180-4,
GKN1, PLGLB1, RGPD1, MIR4429, PREB, ABHD1, ST3GAL5, ITPRIPL2, ATRAID, SLC5A6, CNRIP1, NDE1, CHP2, CENPO, SNORA36C, AAK1, MYH11, TCF23, PCBP1, LINC01126, GDPD3, ATL2, PNPT1, FSHR, MPV17L,
NPIPA5, APOB, TUBB1, TNP2, ATP5F1E, SOCS1, SLMO2-ATP5E, NTSR1, PRELID3B, NELFCD, CTSZ, MIR484, MTHFSD, FOXC2, LINC01816, FLJ30679, LOC100128857, ATP6V1C2, PCARE, MEIS1, MIR1301, FLJ21408, NSMCE1, SPRED2, LOC100505774,
HIBADH, FOXL1, PRM3, PRM2, LINC01118, TCF7L1, PPP4R3B, LINC00298, SLC66A3, LRRTM4, PCBP1-AS1, USP7, MIR4778, ROCK2, RRN3P1, SIX2, EIPR1, CYS1, ZNF688, MPV17, NOMO3, LOC399491, PKD1P1, MIR3179-2, MIR3180-2,
SOCS5, SULT6B1, SMG1, ARL6IP1, RPS15A, GPATCH11, SMYD1, FABP1, ALG1, TMC7, LOC100132330, CFAP36, ACSM2A, MIR4436A, RPIA, ANKRD36BP2, CEP68, MRTFB, RETSAT, CIMIP2C, ADCY3, DNAJC5G, TRIM54, UCN, LOC285074,
MIR4780, KRCC1, QPCT, DEF8, TOGARAM2, CENPBD1P, NRXN1, DBNDD1, MIR548AG2, AFG3L1P, ATAD2B, PRM1, CIB4, ZFP36L2, MAPK3, LOC100507073, SNX29P1, LOC100190986, NPIPB3, LCMT1, MIR3680-1, SMG1P3, MIR3680-2, SLC7A5P2, IGSF6,
LCMT1-AS2, METTL9, LRATD2, CAPN14, KRTCAP3, NRBP1, IFT172, FNDC4, RMDN2, N4BP1, ASPRV1, MIR3126, ANKS4B, CA5A, PRDM7, PPP1CB, CIMIP5, VSNL1, CIDEB, LTB4R2, LTB4R, COQ7, NOP9, STRN, MIR548W,
RAD51AP2, PRKCE, DHRS1, LOC100505948, ANKRD26P1, FLJ41757, HEATR3, ADCY4, ADARB2, LOC100132055, THUMPD1, LCLAT1, ZNF48, LOC100506928, TENT4B, RHOQ, MIR4518, SEPHS2, MYADML, DCTPP1, ZNF771, TMSB10, MGC34800, CNEP1R1, ATOH8,
DTNB, KCMF1, AGR3, ITGB1BP1, CACNG3, GKN2, ATP6V1E2, ETAA1, ADAM17, PIGF, THNSL2, ABCC1, GREB1, LOC100506274, LDAF1, ADGRF3, CAPN13, SILC1, TRIM72, PYDC1, CRIM1, CD2BP2, GEN1, CRIPT, EVA1A,
GALM, FUS, PYCARD, RABGGTA, FLJ33534, DIP2C-AS1, MIR5699, PYCARD-AS1, CLIP4, ZP2, TGM1, TBC1D10B, XDH, ASB3, MXD1, DRC4, CLHC1, OXER1, HAAO, CASC16, POMC, TOX3, RPS27A, CARHSP1, LINC01119,
PMM2, UBXN2A, THADA, TMEM186, LOC100288619, DIP2C, GTPBP4, GAS8-AS1, GPR75-ASB3, RIPK3, ARMC5, HEATR5B, E2F6, KLHDC4, LARP4B, FLYWCH1, SMC6, ZNF843, TGFB1I1, COX6A2, MBOAT2, ITGAD, EMP2, LINC01122, SEPTIN1,
MYL11, SLC5A2, VRK2, RAB1A, PHF14, NOL10, MTIF2, OTOA, ERCC4, PELI1, BRD7, TRAPPC12, MSH6, ISL1, WDR37, MCFD2, RRM2, ABCA15P, SLC8A1, LTBP1, HNRNPLL, HPCAL1, ADCY7, EHD3, CENPA,
SLC5A11, GNLY, ELMOD3, USP39, SFTPB, C2orf68, TMEM247, GCKR, PLGLB2, LOC730268, RGPD2, LINC00570, LOC642366, MFSD2B, GNAS-AS1, ODC1, MIR4430, CAMK1D, FBXO11, PRPF18, ASXL2, LOC100505716, ABCG8, SNORA80B, TMEM114,
FAM110C, EML6, CRYM, PREPL, RMI2, MIR548H2, LINC01304, ABCG5, CPSF3, CEBPZOS, LRPPRC, CEBPZ, LOC283887, NDUFAF7, PRKD3, PRORSD1P, ALKAL2, TAF1B, GRHL1, KDM8, CCDC88A, THUMPD2, GPR139, LOC100506235, MIR4434,
URAHP, TAF3, EFEMP1, SH3YL1, ACP1, AFTPH, CAPG, VIT, KIF3C, PPP1R3D, FAM217B, HADHB, SETD3, ARHGAP17, LOC100506405, FANCL, LINC00487, CBLN3, ITGAX, RUSF1, CEP20, NT5C1B, SOX11, SLC7A5, IAH1,
ACTR2, MAF, NTSR2, COLEC11, NT5C1B-RDH14, YWHAQ, LOC388210, TMEM150A, VAMP5, VAMP8, RNF181, GGCX, STK31, STON1, GCFC2, KHNYN, MYT1L-AS1, ADI1, IRF9, SLC7A1, IDI2, ID2-AS1, ID2, NFATC4, SYT17,
NEDD8, NEDD8-MDP1, CDKL4, SRSF7, SNTG2, LOC100506014, MIR4431, KCNK12, DHTKD1, ACSM1, PUM2, REC8, CHMP4A, TM9SF1, IPO4, TSSK4, MDP1, RAB10, GMPR2, TINF2, SLC1A4, LRATD1, RDH14, SNRNP27, GMCL1,
CYP1B1-AS1, ATP12A, TNRC6A, SERTAD2, WWOX, CAMKMT, ACSM2B, LGALSL, PPP1R21, FOXN2, MIR3681, LOC727944, GEMIN6, MSH2-OT1, FITM1, EMC9, PSME2, PSME1, DCAF11, SLC8A1-AS1, MRPL19, LOC339807, ANXA4, LOC100129781, SH2D6,
CALM2, RNF31, PCK2, NRL, PTRHD1, MIR548Q, PPM1B, LDAH, FRMD4A, BCL11A, TPO, LOC284950, GNAS, KCNF1, UGP2, AHSP, SLC3A1, SPTBN1, CHMP5, BAG1, NFX1, SDR39U1, MIR4481, RBM23, MIR296,
MIR298, PRMT5-AS1, MIR4261, ACYP2, PRMT5, KCNS3, OSR1, MIR4757, MAT2A, LOC100630918, TSPYL6, LINC01121, CYP1B1, LOC100128908, C14orf119, RNF212B, RPL23AP32, ZFHX2, THTPA, AP1G2, TP53I3, FKBP1B, WDCP, SF3B6, B3GNT2,
MIR5192, ST8SIA6, VPS54, SHCBP1, PSME4, LOC554206, SPINK4, MIR365A, MIR193B, LINC00200, MIR3682, GPR75, STON1-GTF2A1L, CCDC85A, SIAH1, POLR1F, CLEC19A, NYNRIN, CHAC2, IDI2-AS1, MIR3146, ERLEC1, SLC7A8, LOC100505736, TMEM178A,
LONP2, LOC100507577, ABCC11, LINC00596, LOC400940, ABCC12, LOC100507534, ADARB2-AS1, KIDINS220, FEZ2, CCNK, LOC100289290, MIR4263, FTO, DCDC2C, RASGRP3, ITIH2, LOC100507006, FLT3, LINC01115, CARMIL3, MSGN1, MYH7, CPNE6, HADHA,
CMPK2, EEF2KMT, TMEM18, BEGAIN, YIPF4, LOC79160, BIRC6, LOC283070, RTN4, IDI1, LINC01249, ITFG1, SLC25A47, CDC42EP3, RNASEH1-DT, RPS7, NRXN3, RNASEH1, GTF2A1L, SOS1, APCDD1L-DT, SFMBT2, FBH1, PITRM1-AS1, MIR208B,
LOC650157, ANKRD16, WDR25, LPIN1, MIR548S, GAREM2, LOC375196, ATP8A2, SRD5A2, MIR4262, SLC22A17, LOC728819, PITRM1, BCL2L2, PPP1R3E, PABPN1, BCL2L2-PABPN1, CIMIP6, ARHGEF33, MTA3, SRBD1, HOMEZ, SFTA1P, DHX57, ITGAM,
LOC728730, ABCA17P, VRTN, MAP4K3, PYGB, ZFHX3, MIR4480, MIR495, MIR543, SLC25A29, MTMR6, LINC00486, HCCAT5, MIR345, YY1, SYCP2, MIR770, MIR1193, MIR494, MIR1185-2, MIR1197, MIR379, MIR411, MIR380, MIR323A,
MIR758, MIR299, MIR329-2, MIR329-1, CCT4, MORN2, MIR376A2, MIR376A1, MIR376C, MIR376B, MIR300, MIR654, MIR1185-1, REM2, LRP10, MIR4432, DNAJC27-AS1, SOS1-IT1, ATP5F1C, LHCGR, NUP58, TTC27, JPH4, CYRIA, KIN,
WARS1, CDIPTOSP, MMP14, ATF7IP2, LINC00309, TMEM196, CEBPE, LINC00954, PFN4, NUDT5, VPS35, GATA3-AS1, DNAJC27, DEGS2, RBKS, AQP7, ZPBP, MIR544A, MIR889, MIR539, MIR381, MIR655, MIR487B, MIR487A, MRPL33,
MIR382, CELF2, NLRC4, SEC61A2, MYLK3, ORC6, MIR548AK, LOC644838, DYNC2LI1, GATA3, ESRRB, COMMD1, UPF2, BABAM2-AS1, PHKB, B4GALT1, HDIP1, WDPCP, LOC400958, RNF144A, LINC00710, EML1, LOC100271832, LINC00700, CMTM5,
MYH6, IL25, LOC100288911, DHRS4, DHRS4-AS1, MIR548AD, FLT1, MIR342, MIR151B, EVL, ACIN1, VASH1, EFR3B, RSAD2, EFS, SYNDIG1L, ANGEL1, GRASLND, LOC100506172, NETO2, TSLIG3A, BEND7, PLEKHH2, LOC100129434, MIR208A,
ABCD4, GPT2, MINDY3, DHRS4L1, MIR4709, NPC2, ISCA2, MIR4765, MIR558, LOC100131373, KCNG3, FTO-IT1, ITGA8, MEG8, MIR485, MIR134, MIR668, MIR323B, CPNE7, PSMB5, C14orf93, DHRS4L2, HS1BP3, GAD2, MTUS2-AS1,
PFKP, ECHDC3, TMED8, WDR35, LOC100287592, MATN3, TTC32, JPH3, LOC100506047, MIR337, MIR136, MIR665, MIR493, LOC100288160, SNORD112, MIR433, MIR432, MIR431, RTL1, MIR127, CDNF, SUV39H2, HSPA14, HP11026, DPY30,
DBIL5P2, GDF7, LOC100506457, SKAP2, CMA1, SLC4A1AP, MIR4707, HAUS4, AJUBA, CDC123, NOL6, SUPT7L, YBX3P1, SPAST, ALLC, IFT43, SLC30A6, CBLN4, LOC100289455, LOC100499489, FAM161A, WDR20, MDH1, VSX2, LOC400511,
FAM228A, RBBP6, BCYRN1, NID2, RSU1, STX16-NPEPL1, LTBP2, LOC100652930, NPEPL1, LOC100129055, ZNF37A, ZNF33A, NCOA1, COX7A2L, ZNF25, TGFB3, FAM228B, DHRS2, CELF2-AS2, VIPAS39, STX16, LOC100507630, AHSA1, NOXRED1, SAMD15,
GSTZ1, HHIPL1, MSH2, IL15RA, CCDC3, EPCAM, CUBN, LOC388942, MTUS2, GZMB, ITIH5, CDH24, LOC100506474, PSMB11, ISM2, RPGRIP1L, DNAJA2, LAPTM4A, CDYL2, RHOB, EML4, ITSN2, AQP3, SVIL2P, LINC00701,
CCAT1, COMMD3-BMI1, BMI1, COMMD3, GDI2, LINC00544, KLF6, LOC100130992, CLUHP3, BABAM2, MIR559, RNU6-78P, PARP8, USP6NL, CYP46A1, PRKCQ, EBLN1, LYZL2, PHF2P1, MIR154, MIR496, GTF3A, MTIF3, MOK, CPAP,
MIR377, RNF17, ZNF423, ZNF267, PAPOLG, DCLRE1C, LOC100132215, OTX1, LINC02898, MYO3A, CTSG, GZMH, LINC00523, LOC399715, GPN1, SPATA31H1, CCDC121, PIP4K2A, ZNF512, PKDCC, MIR217, MIR216B, MIR216A, LOC399716, POMT2,
LOC100506317, STXBP6, LOC100506358, SPAG6, UBE2R2, KRABD5, NGDN, TASOR2, DNAJC1, LOC100129617, LOC100507445, MTRNR2L7, ZNF248, PARD3, LINC00708, FRG1BP, MLLT10P1, BATF, PROSER2-AS1, LOC100134091, ZNF33BP1, TMEM236, FAM238C, ARMC3, PKD1L2,
IL2RA, FAM238B, NUDT2, FAM238A, RTRAF, PROSER2, TMEM63C, NBAS, MYT1L, FAM107B, ZEB1, LOC100505502, ZEB1-AS1, ALOX5AP, CELF2-AS1, PRKCQ-AS1, AKTIP, WASF3, POLR1D, KIF24, MIR4532, UBAP1, MIR604, MYORG, USPL1,
UNC79, MIR370, SHISA2, MOCS2, LOC257396, ZDHHC22, LRRC37A6P, MASTL, PRIMA1, ALKBH1, SLIRP, ZFP1, ACBD5, SNORD113-1, SNORD113-3, SNORD113-2, MIR1260A, NGB, SNORD114-31, SNORD114-30, SNORD114-20, SNORD114-1, SNORD114-6, SNORD114-5, SNORD114-4,
SNORD114-14, SNORD114-22, SNORD114-23, SNORD114-21, SNORD114-26, SNORD114-27, SNORD114-24, SNORD114-25, SNORD114-28, SNORD114-29, SNORD113-8, SNORD113-9, SNORD113-4, SNORD113-5, SNORD113-6, SNORD113-7, SNORD114-8, SNORD114-9
